lipid transport across blood-brain barrier
Rattus norvegicus, Gene Ontology annotations

The directed movement of lipid molecules passing through the blood-brain barrier.

Identifier: GO:1990379
Synonyms: lipid transport across blood brain barrier
Parent terms: is a lipid transport; is a transport across blood-brain barrier
Aspect: biological process
Evidence codes: IBA biological aspect of ancestor; IEA electronic annotation; ISO sequence orthology

Genes annotated directly (2):
- Mfsd2a (MFSD2 lysolipid transporter A, lysophospholipid): involved in, IBA; IEA; ISO
- Slc27a4 (solute carrier family 27 member 4): involved in, IEA; ISO

Genes annotated directly: involved in, ISO (5):
Cd36, Cd36l1, Fabp5, LOC134486712, Slc27a1
